Organism: Mus musculus
Source: TISSUES (Jensen lab), knowledge channel; confidence from 1 to 5
Aspect: BrendaTissueOBO

Genes annotated directly: confidence 4, UniProtKB-RC (1443):
1600014C10Rik, 4833439L19Rik, A430005L14Rik, Aasdhppt, Abca8a, Abca8b, Abca9, Abcb10, Abcb1a, Abcb8, Abcc9, Abcd1, Abhd16a, Abhd6, Abl2, Ablim2, Ablim3, Abr, Abtb2, Acacb, Acad11, Ackr3, Acot1, Acot11, Acot2,
Acot7, Acot8, Acsf3, Actl6a, Actn2, Actr10, Acvrl1, Acy1, Adck1, Adcy6, Adcyap1r1, Add2, Adgrf5, Adgrl2, Adhfe1, Adipoq, Adnp, Ado, Adprh, Adprhl1, Adra1b, Adss1, Afap1l1, Afg1l, Afg3l1,
Agpat2, Agtpbp1, Agtrap, Ahcyl1, Aifm2, Aip, Ak4, Akr1b8, Alas1, Aldh18a1, Aldh1b1, Aldh1l2, Aldob, Alg5, Alkbh3, Alkbh7, Alpk3, Amigo1, Ampd3, Anapc5, Angel2, Angptl2, Ank1, Ank3, Ankle2,
Ankrd1, Ankrd33b, Antkmt, Antxr2, Ap4e1, Apbb1, Apbb1ip, Apbb2, Apc, Apcs, Aplp2, Apobec2, Apom, Appl2, Arap3, Arf2, Arfgap2, Arhgap21, Arhgap27, Arhgap45, Arhgap5, Arhgap6, Arhgef10l, Arhgef5, Arid2,
Ark2n, Arl2bp, Arl8b, Armc8, Arpc1a, Arpc1b, Arpc5l, Arpin, Arpp19, Art1, Art3, Asap2, Asb2, Aspn, Aspscr1, Asrgl1, Atat1, Atg14, Atg16l1, Atg2b, Atp1a2, Atp23, Atp2a1, Atp2c1, Atp5f1a,
Atp5if1, Atp5mf, Atp5mj, Atp6v0a1, Atp6v0a2, Atp6v0c, Atp8a1, Atp9a, Atpaf1, Atr, Atxn1l, Atxn3, Azgp1, Bace1, Bag1, Bag2, Baiap2l1, Banf1, Bcap29, Bcar1, Bcas2, Bche, Bckdk, Bcl7b, Bdh1,
Bicd2, Bin2, Bltp1, Bltp2, Bmp10, Bmp2k, Bnip1, Bola3, Borcs7, Bpifb1, Bpnt2, Brox, Bst2, Btnl9, Bzw2, C1qc, C2cd2l, C2cd5, C330018D20Rik, C4bp, C8g, C9, Ca14, Ca4, Cacna1c,
Cacna2d1, Cacna2d2, Cacnb2, Calcoco1, Camk2a, Camk2g, Cap2, Carm1, Carmil1, Carnmt1, Cars2, Cartpt, Casp7, Casq1, Casq2, Cav3, Cavin4, Cbfb, Cbl, Ccdc186, Ccdc51, Ccdc66, Ccdc69, Ccdc8, Ccdc90b,
Ccdc91, Ccl21b, Ccl21d, Ccl21e, Ccl21f, Ccnd2, Cd109, Cd163, Cd200, Cd300lg, Cd34, Cd38, Cd81, Cd9, Cd93, Cdc37l1, Cdc42bpa, Cdh13, Cdh2, Cdh5, Cdipt, Cdk1, Cdk4, Cdk6, Cdkl5,
Cdkn1b, Cdkn2aip, Cdnf, Cdr2l, Cebpz, Celf2, Cfi, Cflar, Chchd1, Chgb, Chil3, Chmp2b, Chrm2, Chst14, Ciao1, Cisd3, Ckm, Ckmt2, Clec14a, Clec16a, Clic5, Clns1a, Clpb, Cltb, Cmklr1,
Cmtm7, Cmya5, Cndp2, Cnga2, Cnksr3, Cnn1, Cnn2, Cnst, Coa3, Cobl, Col15a1, Col4a1, Col4a2, Col6a1, Col6a2, Commd6, Commd7, Cops7b, Copz2, Coq4, Coq5, Coq6, Coq8a, Coro1a, Coro6,
Cox17, Cox20, Cox4i2, Cox6a2, Cox7a1, Cox8b, Cpe, Cpeb3, Cpn1, Cpox, Cpped1, Cpsf7, Cpt1a, Cpt1b, Cpxm1, Cpxm2, Cr1l, Cradd, Crebbp, Crhr2, Crip1, Crot, Crp, Crtc3, Cryab,
Crybg3, Cryl1, Crym, Csnk1a1, Csrp3, Ctdp1, Ctnna3, Ctps2, Ctsc, Cttnbp2nl, Cul9, Cux1, Cxcl15, Cybc1, Cyct, Cygb, Cyp20a1, Cyp4b1, Cysltr2, Cyth1, D2hgdh, Daam1, Daam2, Dars2, Dazap2,
Dbndd2, Dchs1, Dcn, Dctn6, Dctpp1, Dcun1d2, Ddah1, Ddc, Ddi2, Ddo, Ddx19a, Ddx3x, Def8, Dennd10, Dennd1b, Dennd5a, Dennd5b, Dera, Dffa, Dgkz, Dglucy, Dhdh, Dhfr, Dhrs7c, Dhx32,
Dlc1, Dlgap4, Dlst, Dmac1, Dmac2, Dmac2l, Dmpk, Dmtn, Dnaaf5, Dnaja3, Dnaja4, Dnajb11, Dnajc10, Dnajc19, Dnajc25, Dnlz, Dnm1, Dnmbp, Doc2g, Dohh, Dok7, Dop1b, Dpep1, Dph6, Dpm1,
Dpp9, Dpy19l3, Dpysl4, Drap1, Dsc2, Dsg2, Dtna, Dtx3l, Dtymk, Dync2h1, Dync2i2, Dynll1, Dynll2, Dynlrb1, Dyrk1a, Ears2, Ebp, Ece1, Ecsit, Eef1a2, Eef1akmt1, Eefsec, Efemp1, Egln1, Ehbp1,
Ehbp1l1, Ehhadh, Eif2b1, Eif2d, Eif4e, Eif4g3, Elmo1, Elp4, Emcn, Eml1, Enah, Endog, Eng, Eno3, Enoph1, Enpep, Enpp1, Enpp3, Entpd2, Ep400, Epb42, Epdr1, Epha2, Epha4, Ephb4,
Ephx1, Epn3, Erbb4, Erf, Erg, Ero1a, Ess2, Ets2, Eva1b, Exoc6, Exoc7, Exosc6, F10, F12, F5, Fam120c, Fam3c, Fam53c, Farp2, Fars2, Fblim1, Fbln2, Fbln5, Fbp2, Fbxl20,
Fbxo22, Fbxo30, Fbxo40, Fbxo42, Fcrla, Fdx1, Fgd1, Fgd5, Fgf1, Fgf13, Fgf16, Fhip1b, Fhl2, Fhl3, Fhod3, Filip1, Fip1l1, Fitm1, Fitm2, Fkbp10, Fkbp5, Flot2, Fmc1, Fmnl1, Fmnl3,
Fmo1, Fmo2, Fn3k, Fnbp1l, Fndc3b, Fnip1, Focad, Foxj3, Foxk1, Frem2, Frmd4b, Frmd6, Frs2, Fsd2, Fuca2, Fus, Fyb1, G6pc3, Gaa, Gab1, Gabarapl2, Gabpa, Gap43, Gata6, Gatc,
Gatm, Gba2, Gbp3, Gdpd1, Get4, Gfpt2, Ggct, Ggps1, Ggt5, Ghitm, Gigyf1, Gipc1, Gja1, Gk, Glb1, Glrx2, Gm21987, Gm45799, Gm48551, Gmds, Gmfg, Gmppa, Gmpr, Gmps, Gnao1,
Gnb4, Gnl1, Gnpat, Gnpda2, Golga1, Gosr2, Gp1ba, Gpaa1, Gpat3, Gpc1, Gpi1, Gpsm1, Gpsm2, Gpx3, Gpx8, Gramd4, Grb14, Grsf1, Gsk3a, Gstm7, Gtf2a1, Gtf2i, Gucy1b1, Guf1, Gyg1,
Gypa, Gypc, Gys1, H2-Aa, H2-Q10, H4c1, H4c11, H4c12, H4c14, H4c17, H4c18, H4c2, H4c3, H4c4, H4c6, H4c8, H4c9, H4f16, Hars2, Hbb-bs, Hc, Hcls1, Hdac5, Hdac7, Heg1,
Helz, Hemgn, Herc4, Hexim2, Hhatl, Hic1, Higd1a, Hikeshi, Hip1, Hipk2, Hmgcs2, Hnrnpdl, Hook1, Hrg, Hs1bp3, Hsd17b11, Hsp90ab1, Hspa2, Hspb2, Hspb6, Hspb7, Hspb8, Htatip2, Hycc1, Icam1,
Icam2, Idh3a, Ier3, Ifi27l2a, Ifit1, Ifit2, Ifitm2, Ifngr1, Iftap, Igf2bp2, Igfals, Igfbp7, Ikzf5, Ilf2, Ilf3, Impa2, Inpp5e, Ipo11, Irgm1, Irs1, Itch, Itfg1, Itga2b, Itga7, Itga9,
Itgb1bp2, Itm2b, Itpr2, Itsn2, Jmy, Jph1, Jph2, Jpt1, Jun, Junb, Kalrn, Kcnd2, Kcne1, Kcnh2, Kcnip2, Kcnj3, Kcnj5, Kcnj8, Kcnk3, Kcnq1, Kdm3b, Kdr, Khdrbs1, Kif13a, Klc1,
Klf13, Klf2, Klhl31, Klhl40, Klhl41, Klkb1, Klrb1c, Kpna2, Kpna2rt, Krt13, Krt14, Krt31, Krt33b, Krt35, Krt73, Krt77, Krt82, Krtcap2, Kti12, L3hypdh, Lama4, Lama5, Lamtor5, Lancl1, Lbh,
Lclat1, Ldb1, Ldb3, Ldhd, Lemd3, Letmd1, Lias, Limd1, Lims1, Lin7c, Lipf, Lipt1, Litaf, Llgl1, Lmod2, Lpcat3, Lpin1, Lpl, Lrrc1, Lrrc10, Lrrc39, Lrrc40, Lrrc47, Lrrc4b, Lsm3,
Lsm4, Lsm5, Lsm6, Lsmem1, Ltbp4, Ltn1, Luc7l2, Luc7l3, Ly6a, Lyn, Lyz1, Lyz2, Magt1, Map2k6, Map3k4, Map3k5, Map7, Mapk12, Mapk8, Mark1, Mars2, Mast2, Mast4, Mb, Mb21d2,
Mbd3, Mbl2, Mblac2, Mboat2, Mcf2l, Mcm3, Mcm4, Mcm5, Mcrip1, Mcrip2, Mcrs1, Mcur1, Me3, Mef2a, Mef2c, Mef2d, Mesd, Metap1, Mettl2, Mettl9, Mfap4, Mfge8, Mib2, Mical1, Mical2,
Micos10, Mims1, Mink1, Mki67, Mlf1, Mlip, Mlkl, Mlst8, Mmaa, Mmab, Mmrn2, Mms19, Mocs1, Mon1a, Mospd1, Mov10, Mpdz, Mpp1, Mpp7, Mri1, Mrpl14, Mrpl15, Mrpl16, Mrpl19, Mrpl2,
Mrpl20, Mrpl24, Mrpl3, Mrpl30, Mrpl32, Mrpl33, Mrpl42, Mrpl44, Mrpl45, Mrpl47, Mrpl48, Mrpl49, Mrpl50, Mrpl51, Mrpl57, Mrpl9, Mrps11, Mrps14, Mrps15, Mrps16, Mrps24, Mrps28, Mrps33, Mrps5, Mrps6,
Mrrf, Msrb3, mt-Atp6, mt-Cytb, mt-Nd2, mt-Nd4, mt-Nd4l, Mtch1, Mtch2, Mterf2, Mtfr1, Mtg1, Mtrex, Mtss2, Mtus2, Mvb12b, Myadml2, Mybpc2, Mybpc3, Mybphl, Myh6, Myl2, Myl3, Myl4, Myl7,
Mylk3, Mylk4, Myo9a, Myo9b, Myocd, Myom1, Myot, Myoz2, Mypn, N4bp1, Naa15, Naa20, Naa35, Naa38, Naa40, Naalad2, Naca, Nagk, Nagpa, Napg, Nbeal2, Ncam1, Ncbp2, Nck1, Nckap1l,
Ndufa1, Ndufa3, Ndufab1, Ndufaf1, Ndufaf5, Ndufaf7, Ndufb2, Ndufv2, Nebl, Necap1, Nectin2, Nedd8, Nek7, Neo1, Nes, Nfkb1, Nfkb2, Nfkbia, Nherf2, Nhsl1, Nid2, Nisch, Nkx2-5, Nkx2-6, Nlrp10,
Nme6, Nmnat3, Nmral1, Nos1ap, Nos3, Nostrin, Npc1, Npepl1, Nppa, Npr2, Npr3, Nqo1, Nrap, Nrp2, Nsrp1, Nt5c1a, Nt5c3b, Nt5dc3, Nt5e, Ntmt1, Ntpcr, Nubp1, Nubp2, Nubpl, Nudt13,
Nudt3, Nudt4, Nudt6, Nudt7, Nudt8, Numb, Nup214, Nup35, Nup62, Nup93, Nvl, Obscn, Obsl1, Oga, Ogn, Oma1, Opa3, Osbpl1a, Osbpl6, Osbpl9, Ostc, Ostf1, Otud5, Otud6b, Oxld1,
Oxnad1, P3h1, P4ha2, Pabir2, Pacs2, Paip1, Pak4, Pakap, Pakap-2, Papss1, Pard3, Parg, Parm1, Parp1, Parp14, Pars2, Parvb, Patl1, Pbxip1, Pcbd2, Pcdh12, Pcna, Pcnx1, Pdcd5, Pdcl3,
Pde1a, Pde1c, Pde3a, Pde4a, Pdgfrb, Pdk2, Pdk4, Pdlim3, Pdp1, Pecam1, Pecr, Pef1, Pelp1, Perm1, Perp, Pgam2, Pgam5, Pgf, Pgpep1, Phka1, Phka2, Phtf2, Phyh, Phyhd1, Phykpl,
Pik3c2a, Pik3cb, Pik3r1, Pin1, Pin4, Pitpnc1, Pja1, Pja2, Pla2g4a, Plaat1, Plaat3, Plbd2, Plce1, Plcg2, Plcl1, Plcl2, Plec, Plek, Plekha2, Plekhm2, Plekho2, Plin2, Plin4, Plin5, Pln,
Plod1, Plod2, Plp1, Plp2, Plp2rt, Plpp1, Plpp6, Plvap, Pm20d2, Pofut1, Poglut2, Polr2c, Polr2g, Polrmt, Pon2, Popdc1, Popdc2, Postn, Ppcs, Ppie, Ppil1, Ppil4, Ppm1e, Ppm1j, Ppp1ca,
Ppp1r11, Ppp1r13b, Ppp1r13l, Ppp1r14c, Ppp1r18, Ppp1r1b, Ppp1r3a, Ppp3ca, Ppp4r1, Ppp6c, Ppp6r2, Pptc7, Prepl, Prickle1, Prkaa2, Prkce, Prmt3, Prnp, Prodh, Prox1, Prpf3, Prpf31, Prpsap2, Prrc2b, Prune1,
Prxl2b, Psat1, Psmd9, Psme3ip1, Ptcd2, Pter, Ptgfrn, Ptgis, Ptgr1, Ptk7, Ptpmt1, Ptpn1, Ptpn12, Ptpn14, Ptpn6, Ptprg, Ptprm, Ptrhd1, Pum2, Pxmp2, Pycard, Pycr2, Pyurf, Qrsl1, Rab23,
Rab31, Rab3a, Rab3d, Rab3il1, Rab3ip, Rabgap1l, Rabggtb, Ralgps2, Rap1gap2, Rasgrp2, Rbbp7, Rbm20, Rbm26, Rbm5, Rbms2, Rbp1, Rbp7, Rbpms, Rcc2, Rcn1, Rcor1, Rcor3, Rdh11, Rdh13, Reg3g,
Rftn1, Rgcc, Rgl3, Rgs18, Rhbdf1, Rhob, Rhpn2, Ric8b, Rilp, Rin2, Rin3, Rmdn2, Rmnd1, Rnf114, Rnf185, Rnf214, Rnf31, Rnf40, Rnf6, Ro60, Rock1, Rpa1, Rpl22l1, Rpl37, Rpl41,
Rprd1b, Rps21, Rps6ka4, Rps6kb1, Rrad, Rrp7a, Rtca, Rtkn, Rtn1, Rtn2, Ryr2, S100a13, S100a16, S100a8, Saa4, Sacs, Samd9l, Samm50, Saraf, Sat2, Saysd1, Scfd2, Scly, Scn5a, Sco1,
Sco2, Sdad1, Sdcbp, Sde2, Sdf2, Sdf2l1, Sdha, Sdhaf1, Sdhd, Sdsl, Sec31b, Selenom, Selenos, Septin10, Septin5, Serhl, Serinc3, Serpina10, Serpina1d, Serpinb1a, Serpind1, Setd3, Setd6, Sez6l2, Sgca,
Sgcb, Sgcd, Sgcg, Sh3bgr, Sh3bgrl3, Sh3glb2, Sh3pxd2b, Shb, Shroom3, Shroom4, Siglec1, Sike1, Sin3b, Sipa1l2, Sirpa, Sirt3, Sirt4, Sirt5, Slc16a10, Slc23a2, Slc25a13, Slc25a19, Slc25a29, Slc25a34, Slc25a35,
Slc25a40, Slc26a10, Slc28a2, Slc29a1, Slc2a3, Slc2a4, Slc2a8, Slc30a9, Slc33a1, Slc35f6, Slc43a3, Slc44a2, Slc4a3, Slc4a4, Slc8a1, Slc9a7, Slfn5, Smarca5, Smc2, Smg9, Smim1, Smpd2, Smpx, Sms, Smtn,
Smyd1, Snap29, Snap91, Sncg, Snf8, Snrpa1, Snrpb2, Snrpn, Snx24, Sod3, Sorbs3, Sp1, Sparcl1, Spart, Spcs3, Speg, Spg7, Spp2, Spred1, Spryd4, Spta1, Sra1, Src, Srek1ip1, Srl,
Srp9, Srpk3, Srsf6, Sspn, Ssrp1, Stard10, Stbd1, Steap4, Stk11, Strip2, Stx17, Stx2, Stx7, Stx8, Styxl2, Sucla2, Suclg1, Suclg2, Sugp2, Sult6b1, Syap1, Syk, Sync, Syne1, Synpo2l,
Tab2, Tab3, Taf10, Taf6, Tamm41, Tango2, Taok1, Tapt1, Tbc1d8b, Tbk1, Tbx20, Tcaim, Tcap, Tecrl, Tefm, Tek, Terf2ip, Tfam, Tfip11, Tgfbi, Thada, Thbd, Thbs1, Them4, Them6,
Thtpa, Thy1, Timm10, Timm10b, Timm17a, Timm21, Timmdc1, Tm9sf2, Tmcc2, Tmed1, Tmed3, Tmem126b, Tmem143, Tmem163, Tmem167, Tmem177, Tmem182, Tmem201, Tmem255b, Tmem35a, Tmem38a, Tmem40, Tmem41b, Tmem50a, Tmem50b,
Tmem59, Tmem63b, Tmem65, Tmlhe, Tmsb4x, Tmx4, Tnfaip8, Tnik, Tnnc1, Tnni1, Tnni3, Tnnt2, Tom1l2, Tomm34, Tomm40l, Tor1b, Trak1, Tram1, Trappc5, Trim54, Trim72, Trmt10c, Trmu, Trpm7, Trub1,
Tsc2, Tsc22d3, Tsen15, Tsg101, Tsnax, Tspan14, Tspan9, Tstd3, Ttc19, Ttc3, Ttn, Tuba1a, Tuba8, Tubb1, Tubb2b, Tubb4a, Txlnb, Txndc5, Txnrd3, Uap1, Uap1l1, Ubap2, Ube2b, Ube2g2, Ube2h,
Ube2i, Ube3b, Ubqln4, Ubr3, Ubxn6, Uchl1, Ucp1, Ucp3, Ufl1, Ufsp1, Ufsp2, Uhrf1, Unc45b, Upk3b, Uqcc1, Uqcc2, Uqcc5, Uri1, Use1, Usp13, Usp28, Usp34, Usp38, Usp48, Uvrag,
Vamp2, Vcan, Vegfb, Vldlr, Vps37b, Vps4a, Vti1a, Vti1b, Vwf, Wars2, Washc1, Wbp11, Wbp2, Wdr82, Wfs1, Wipf3, Wipi1, Wnk2, Wwtr1, Xirp1, Xirp2, Yaf2, Ybx2, Yif1a, Yipf7,
Yrdc, Ythdc2, Zbtb20, Zc3h14, Zc3hc1, Zdhhc8, Zeb2, Zfp148, Zfp207, Zfp521, Zfp638, Zfpm2, Zfyve16, Zgpat, Zmpste24, Zmym2, Zw10, Zyx

Further genes annotated to more specific terms (6):
- Asph (aspartate-beta-hydroxylase)
- B9d1 (B9 protein domain 1)
- Lipg (lipase G, endothelial type)
- Nxf1 (nuclear RNA export factor 1)
- Synj2 (synaptojanin 2)
- Vcam1 (vascular cell adhesion molecule 1)

Term: heart
1: A hollow muscular organ of vertebrate animals that by its rhythmic contraction acts as a force pump maintaining the circulation of the blood. 2: A structure in an invertebrate animal functionally analogous to the vertebrate heart.
Identifier: BTO:0000562
Parent terms: part of cardiovascular system
Child terms with annotated genes: cardiac muscle (4); heart ventricle (1); endothelial cell (5)
